# MP_ABNORMAL_AEROBIC_RESPIRATION

Organism: Mus musculus
Source: MSigDB 2026.2.Mm, Mammalian Phenotype Ontology

any anomaly in the process of enzymatic release of energy from organic compounds (especially carbohydrates and fats) which requires oxygen as the terminal electron acceptor

Members (30):
- Acacb (acetyl-Coenzyme A carboxylase beta)
- Acss1 (acyl-CoA synthetase short-chain family member 1)
- Ak1 (adenylate kinase 1)
- Alkbh7 (alkB homolog 7)
- Apoe (apolipoprotein E)
- Bco2 (beta-carotene oxygenase 2)
- Bscl2 (BSCL2 lipid droplet biogenesis associated, seipin)
- Cat (catalase)
- Cd163 (CD163 antigen)
- Cltrn (collectrin, amino acid transport regulator)
- Cluh (clustered mitochondria homolog)
- Coq7 (demethyl-Q 7)
- Csl (citrate synthase like)
- Gpt2 (glutamic pyruvate transaminase (alanine aminotransferase) 2)
- Hba-a1 (hemoglobin alpha, adult chain 1)
- Lepr (leptin receptor)
- Mmut (methylmalonyl-Coenzyme A mutase)
- Morn2 (MORN repeat containing 2)
- Mterf2 (mitochondrial transcription termination factor 2)
- Park7 (Parkinson disease (autosomal recessive, early onset) 7)
- Pdx1 (pancreatic and duodenal homeobox 1)
- Plec (plectin)
- Pnpla8 (patatin-like phospholipase domain containing 8)
- Sat1 (spermidine/spermine N1-acetyl transferase 1)
- Slc16a13 (solute carrier family 16 (monocarboxylic acid transporters), member 13)
- Slc25a12 (solute carrier family 25 (mitochondrial carrier, Aralar), member 12)
- Slc25a4 (solute carrier family 25 (mitochondrial carrier, adenine nucleotide translocator), member 4)
- Slc41a1 (solute carrier family 41, member 1)
- Sod2 (superoxide dismutase 2, mitochondrial)
- Sqstm1 (sequestosome 1)

Exact source: MP:0010957
